Organism: Homo sapiens
Source: Harmonizome dataset GO Cellular Component Annotations 2015
Set type: cellular component

Genes (196):
MUSK, GLRB, PRR7, KLHL17, SYNPO, LIN7B, CHRNA3, GABRQ, HOMER2, GRIN2C, HTR3B, CLSTN2, GABRA4, CABP1, ADORA1, CADPS2, ZC4H2, GRIK4, ARRB2, PICK1, SIPA1L1, EPHA7, CNIH3, LRRTM1, CDK5,
GRIA1, TRPV1, NECTIN3, CHRNG, GABRR1, HOMER1, GABRR2, GRIN2A, KCNC2, GABRR3, CHRNB4, CAMK2N1, GRID2IP, CHRNA1, CHRM2, SRCIN1, PTEN, CHRNA6, BCR, CHRNA4, LZTS3, NSMF, GRIA3, RAPSN, F2R,
GABBR1, GLRA4, CHRNA5, FBXO45, GABRB2, GRIK2, DLG2, GRM7, GABRA1, CACNG8, KCTD12, GABRD, ANK3, SHC4, GABRA2, LRRC4, LIN7C, NCS1, SNTA1, ARC, DNAJA3, KCND2, GABRE, DTNBP1, SH2D5,
NLGN4X, CNIH2, LIN7A, P2RX1, ANKS1B, LRFN3, DLG4, CHRNE, PJA2, GRM3, CNKSR2, KCNB1, NLGN2, EPHA4, GABBR2, SHANK3, HOMER3, GRID2, TAMALIN, NETO1, GABRG2, GRIK3, GRIA4, CHRM5, LRFN1,
GABRB1, CHRNA10, DISC1, LRRC7, MINK1, DNM2, SSPN, GPHN, PICALM, NLGN1, NTRK2, SHANK2, HTR3A, CHRNB2, LRRTM2, CHRND, SEMA4F, GABRA5, OPRD1, CHRNB3, RGS14, ANK2, PSD3, GABRP, GRIN3B,
SCRIB, LRFN2, LRRTM4, ATAD1, SYNE1, CHRNA9, GABRG3, GRIA2, GABRA6, ARF1, CHRM1, KCTD8, GRIP1, TANC1, LRRTM3, KCNJ4, GRIN2D, CHRM4, MAGEE1, CHRNB1, P2RY1, IQSEC3, MPDZ, DLGAP3, GRIN2B,
IL1RAPL1, DAG1, GABRA3, CLSTN3, SRGAP2, DLGAP1, ARHGAP32, NLGN4Y, ABI1, GLRA3, COMT, GRIK5, NSG1, GRID1, SYNDIG1, CLSTN1, PDLIM5, GOPC, SHANK1, KCTD16, LRRC4C, GRIN3A, DLG3, CBLN1, ANK1,
SEMA4C, CHRM3, DLG1, NEURL1, UTRN, STRN, GABRB3, GLRA2, GABRG1, PCDH8, RUSC1, CPEB1, DMD, DLGAP2, GLRA1, CACNG5, GRIK1, GRIN1, FAIM2, LZTS1, CHRNA2

Set: postsynaptic membrane
A specialized area of membrane facing the presynaptic membrane on the tip of the nerve ending and separated from it by a minute cleft (the synaptic cleft). Neurotransmitters across the synaptic cleft and transmit the signal to the postsynaptic membrane. (Gene Ontology, GO_0045211)
Link: http://amigo.geneontology.org/amigo/term/GO:0045211
